Organism: Homo sapiens
Source: miEAA, GO Annotations indirect mature

microRNAs (90):
- hsa-miR-100-5p
- hsa-miR-106a-5p
- hsa-miR-106b-5p
- hsa-miR-1197
- hsa-miR-1228-3p
- hsa-miR-1234-3p
- hsa-miR-1272
- hsa-miR-1299
- hsa-miR-1322
- hsa-miR-150-5p
- hsa-miR-17-5p
- hsa-miR-186-3p
- hsa-miR-186-5p
- hsa-miR-192-5p
- hsa-miR-196a-3p
- hsa-miR-20a-5p
- hsa-miR-20b-5p
- hsa-miR-218-5p
- hsa-miR-2467-3p
- hsa-miR-302a-3p
- hsa-miR-302b-3p
- hsa-miR-302c-3p
- hsa-miR-302d-3p
- hsa-miR-302e
- hsa-miR-3171
- hsa-miR-3199
- hsa-miR-323a-5p
- hsa-miR-329-3p
- hsa-miR-335-5p
- hsa-miR-362-3p
- hsa-miR-365a-5p
- hsa-miR-365b-5p
- hsa-miR-3682-5p
- hsa-miR-372-3p
- hsa-miR-373-3p
- hsa-miR-379-3p
- hsa-miR-411-3p
- hsa-miR-4257
- hsa-miR-4436b-3p
- hsa-miR-4438
- hsa-miR-4514
- hsa-miR-4632-5p
- hsa-miR-4688
- hsa-miR-4692
- hsa-miR-4707-3p
- hsa-miR-4724-5p
- hsa-miR-4731-5p
- hsa-miR-4761-5p
- hsa-miR-512-3p
- hsa-miR-513b-3p
- hsa-miR-515-5p
- hsa-miR-519d-3p
- hsa-miR-519d-5p
- hsa-miR-519e-5p
- hsa-miR-520a-3p
- hsa-miR-520b-3p
- hsa-miR-520c-3p
- hsa-miR-520d-3p
- hsa-miR-520e-3p
- hsa-miR-520g-3p
- hsa-miR-520h
- hsa-miR-526b-3p
- hsa-miR-548au-3p
- hsa-miR-5571-5p
- hsa-miR-5589-5p
- hsa-miR-5695
- hsa-miR-6079
- hsa-miR-6128
- hsa-miR-629-3p
- hsa-miR-6516-3p
- hsa-miR-671-5p
- hsa-miR-6735-5p
- hsa-miR-6757-3p
- hsa-miR-6778-3p
- hsa-miR-6807-5p
- hsa-miR-6828-5p
- hsa-miR-6843-3p
- hsa-miR-6847-5p
- hsa-miR-6848-3p
- hsa-miR-6879-5p
- hsa-miR-7-5p
- hsa-miR-7107-5p
- hsa-miR-7151-3p
- hsa-miR-760
- hsa-miR-7843-5p
- hsa-miR-8052
- hsa-miR-875-3p
- hsa-miR-922
- hsa-miR-93-5p
- hsa-miR-935

microRNA set: positive regulation of potassium ion import across plasma membrane (GO:1903288)
